Organism: Mus musculus
Source: Enrichr library WikiPathways 2016
Set type: genes taking part in a curated pathway
Resource: http://www.wikipathways.org/index.php/Download_Pathways

Genes (33):
- Acadl (acyl-Coenzyme A dehydrogenase, long-chain)
- Acat1 (acetyl-Coenzyme A acetyltransferase 1)
- Lipf (lipase F, gastric type)
- Acsl4 (acyl-CoA synthetase long-chain family member 4)
- Cpt2 (carnitine palmitoyltransferase 2)
- Eci1 (enoyl-Coenzyme A delta isomerase 1)
- Crat (carnitine acetyltransferase)
- Cpt1a (carnitine palmitoyltransferase 1a, liver)
- Acsl5 (acyl-CoA synthetase long-chain family member 5)
- Acss2 (acyl-CoA synthetase short-chain family member 2)
- Lpl (lipoprotein lipase)
- Echs1 (enoyl Coenzyme A hydratase, short chain, 1, mitochondrial)
- Acsl3 (acyl-CoA synthetase long-chain family member 3)
- Acadvl (acyl-Coenzyme A dehydrogenase, very long chain)
- Cpt1b (carnitine palmitoyltransferase 1b, muscle)
- Acads (acyl-Coenzyme A dehydrogenase, short chain)
- Lipe (lipase E, hormone sensitive type)
- Hadh (hydroxyacyl-Coenzyme A dehydrogenase)
- Hadha (hydroxyacyl-CoA dehydrogenase trifunctional multienzyme complex subunit alpha)
- Acadm (acyl-Coenzyme A dehydrogenase, medium chain)
- Chkb (choline kinase beta)
- Gcdh (glutaryl-Coenzyme A dehydrogenase)
- Gpd2 (glycerol phosphate dehydrogenase 2, mitochondrial)
- Acsl6 (acyl-CoA synthetase long-chain family member 6)
- Pnpla2 (patatin-like phospholipase domain containing 2)
- Acsl1 (acyl-CoA synthetase long-chain family member 1)
- Hadhb (hydroxyacyl-CoA dehydrogenase trifunctional multienzyme complex subunit beta)
- Decr1 (2,4-dienoyl CoA reductase 1, mitochondrial)
- Gk2 (glycerol kinase 2)
- Slc25a20 (solute carrier family 25 (mitochondrial carnitine/acylcarnitine translocase), member 20)
- Lipc (lipase C, hepatic type)
- Dld (dihydrolipoamide dehydrogenase)
- Tpi1 (triosephosphate isomerase 1)

Set: Fatty Acid Beta Oxidation Mus musculus WP1269
